Organism: Candida albicans SC5314
Source: Gene Ontology annotations
Aspect: biological process
Evidence codes: IEA electronic annotation

Genes annotated directly (1):
- CNH1 (Cnh1p): acts upstream of or within, IEA

GO term: regulation of membrane potential
Any process that modulates the establishment or extent of a membrane potential, the electric potential existing across any membrane arising from charges in the membrane itself and from the charges present in the media on either side of the membrane.
Identifier: GO:0042391
Parent terms: is a regulation of biological quality
